Organism: Schizosaccharomyces pombe
Source: PomBase single-locus phenotype annotations

Genes whose perturbation gives this phenotype (2):
- aps1 (diadenosine 5',5'''-p1,p6-hexaphosphate hydrolase Aps1): aps1delta (deletion, Substance quantification) PMID:38940614
- asp1 (inositol hexakisphosphate kinase/inositol pyrophosphate synthase): asp1-H397A (amino_acid_mutation, Not assayed or wild type, Substance quantification) PMID:38940614; asp1(1-385) (partial_amino_acid_deletion, Not assayed or wild type, Substance quantification) PMID:38940614; asp1(1-492) (partial_amino_acid_deletion, Not assayed or wild type, Substance quantification) PMID:38940614

Phenotype: increased cellular 1-IP7 level
A cell phenotype observed in the vegetative growth phase of the life cycle in which the amount of 1-diphospho-1D-myo-inositol 2,3,4,5,6-pentakisphosphate (1-IP7) is higher than normal.
Identifier: FYPO:0008279
Parent terms: is a increased cellular myo-inositol level
